Organism: Homo sapiens
Source: MSigDB 2026.2.Hs, GO biological process

Members (75):
PRC1, RHOA, PIBF1, SMC3, CDCA8, KIF15, BIRC5, KPNB1, AURKC, CHMP4B, RAB11A, ZNF207, WRAP73, RACGAP1, PRICKLE1, GOLGA2, SPICE1, TPX2, KIF2A, CCSAP, CHMP3, INCENP, MISP, KIFC1, PLK1,
CEP192, KIF4A, CHMP2B, CHEK2, KANSL3, CHMP1B, CHMP5, STAG2, UHRF1, LSM14A, EML3, FLNA, MAP10, CHMP2A, MZT1, CLASP1, RIPOR2, SMC1A, CEP97, KIF4B, BCCIP, CHMP4A, RANGRF, ARHGEF10, DRG1,
CHMP7, KIF3B, MAP9, NAT9, HSPA1A, CHMP4BP1, TPR, VPS4B, ABRAXAS1, CHMP1A, ABRAXAS2, HNRNPU, AURKB, RCC1, CCDC66, KIF11, CLASP2, AAAS, STAG1, CHMP6, KIF23, CCDC61, CHMP4C, KANSL1, HSPA1B

Gene list: GOBP_MITOTIC_SPINDLE_ASSEMBLY
mitotic spindle assembly
Exact source: GO:0090307
